GO term: L-alanine import across plasma membrane
Species: Mus musculus
Database: Gene Ontology annotations
Description: The directed import of L-alanine from the extracellular region across the plasma membrane and into the cytosol.
Identifier: GO:1904273
Parent terms: is a amino acid import across plasma membrane; is a L-alanine transmembrane transport
Aspect: biological process
Evidence codes: IBA biological aspect of ancestor; IDA direct assay; IEA electronic annotation; ISO sequence orthology; ISS sequence or structural similarity

Genes annotated directly (4):
- Slc38a4 (solute carrier family 38, member 4): involved in, IDA PMID:23451088; ISS; IEA; ISO
- Slc3a2 (solute carrier family 3 (activators of dibasic and neutral amino acid transport), member 2): involved in, IBA; IEA; ISO
- Slc7a8 (solute carrier family 7 (cationic amino acid transporter, y+ system), member 8): involved in, IEA; ISO
- Slc1a4 (solute carrier family 1 (glutamate/neutral amino acid transporter), member 4): involved in, IEA; ISO
